Organism: Rattus norvegicus
Source: Rat Genome Database disease ontology annotations
Evidence codes: ISO sequence orthology

Genes annotated directly (1):
- Dnmt1 (DNA methyltransferase 1): ISO from OMIM; ISO from ClinVar PMID:10210919; ISO from ClinVar PMID:21532572

Disease: hereditary sensory neuropathy type 1E
A hereditary sensory and autonomic neuropathy type 1 characterized by adult onset of progressive peripheral sensory loss, progressive hearing impairment, and early-onset dementia that has material basis in heterozygous mutation in the DNMT1 gene on chromosome 19p13.
Identifier: DOID:0070158
Synonyms: dementia, deafness, and sensory neuropathy; DNMT1-related dementia, deafness, and sensory neuropathy; Hearing loss ankle anomalies and neurological regression-dementia; hereditary sensory and autonomic neuropathy type 1E; hereditary sensory and autonomic neuropathy type 1 with dementia and hearing loss; hereditary sensory and autonomic neuropathy, type IE
Parent terms: is a hereditary sensory and autonomic neuropathy type 1; is a dementia; is a syndrome; is a Congenital Limb Deformities; is a Deafness
